GO term: NAD-cap decapping
Species: Candida albicans SC5314
Database: Gene Ontology annotations
Description: Cleavage of the 5'-NAD-cap of an RNA. The NAD-cap is present at the 5'-end of some RNAs in both bacetria and eukaryotes. While it promotes RNA stability in bacteria, it promotes RNA decay in eukaryotes.
Identifier: GO:0110155
Parent terms: is a RNA decapping
Aspect: biological process
Evidence codes: IBA biological aspect of ancestor

Genes annotated directly (2):
- CAALFM_C106800WA (decapping nuclease): involved in, IBA
- CAALFM_CR05160CA (uncharacterized protein): involved in, IBA
